Organism: Saccharomyces cerevisiae S288C
Source: Alliance of Genome Resources disease annotations
Evidence codes: IEA electronic annotation

Associated genes (4):
- HUL4 (putative E3 ubiquitin-protein ligase HUL4): implicated via orthology, IEA based on UBE3A (Hsa)
- MET12 (methylenetetrahydrofolate reductase (NAD(P)H) MET12): implicated via orthology, IEA based on MTHFR (Hsa)
- MET13 (methylenetetrahydrofolate reductase (NAD(P)H) MET13): implicated via orthology, IEA based on MTHFR (Hsa)
- VPS1 (dynamin-like GTPase VPS1): marker via orthology, IEA based on MX1 (Hsa)

Further genes annotated to more specific terms (1):
PTP1

Disease: Human papillomavirus infectious disease
A viral infectious disease that has material basis in human papillomaviruses, which establish productive infections only in the stratified epithelium of the skin or mucous membranes. These viruses cause warts and sometimes tumors. They are transmitted by sexual contact.
Identifier: DOID:11166
Synonyms: HPV; Papillomavirus Infection; papillomavirus infections; papillomavirus infectious disease
Parent terms: is a DNA Virus Infections; is a Uterine Cervical Neoplasms; is a Tumor Virus Infections
Child terms with annotated genes: skin papilloma (1)
